# ubiquitin-dependent protein catabolic process

Organism: Homo sapiens
Source: Gene Ontology annotations
Aspect: biological process
Further genes annotated only to more specific terms: 367
Evidence codes: EXP inferred from experiment; IBA biological aspect of ancestor; IDA direct assay; IEA electronic annotation; IEP expression pattern; IGI genetic interaction; IMP mutant phenotype; ISS sequence or structural similarity; NAS non-traceable author statement; TAS traceable author statement

The chemical reactions and pathways resulting in the breakdown of a protein or peptide by hydrolysis of its peptide bonds, initiated by the covalent attachment of a ubiquitin group, or multiple ubiquitin groups, to the protein.

Genes annotated directly (160):
- RBBP6: involved in, IDA PMID:18851979; IMP PMID:24726359; IBA; IEA
- ZNRF3: involved in, IMP PMID:22575959; IBA
- RBX1: involved in, IDA PMID:17636018; IDA (part of negative regulation of insulin receptor signaling pathway) PMID:18498745; IDA PMID:18498745; IBA
- RNF146: involved in, IMP PMID:21478859; IBA
- UBE2K: involved in, TAS PMID:8702625
- CNOT4 (CCR4-NOT transcription complex subunit 4): involved in, IDA PMID:26575292; IBA
- UBE2C: involved in, IDA PMID:18485873; IDA PMID:9122200
- BAG6: involved in, IDA PMID:20676083; ISS; IEA
- RNF20 (ring finger protein 20): involved in, IMP PMID:19037095
- RNF14: involved in, IDA (part of rescue of stalled cytosolic ribosome) PMID:27863242; IDA (part of rescue of stalled cytosolic ribosome) PMID:36638793; IBA
- UBR3 (ubiquitin protein ligase E3 component n-recognin 3): involved in, ISS; IEA
- UBE4A: involved in, TAS PMID:10089879; IEA; IBA
- RNF123: involved in, IDA PMID:15531880; IDA PMID:16227581
- PSMF1: involved in, IDA PMID:10764772
- ZNRF4: involved in, IDA PMID:21205830; IBA; IEA
- KCMF1: involved in, IDA (part of response to oxidative stress) PMID:34893540
- ARIH2: involved in, IDA PMID:16118314; IBA; IEA
- PSMD11: involved in, IMP PMID:22972301; IBA
- UBE2D2: involved in, TAS PMID:7724550; IBA
- ARIH1: involved in, TAS PMID:10521492; IBA
- NEDD8: involved in, TAS PMID:9353319
- TRIM25: involved in, IMP PMID:22452784; IMP (has input GPI; part of ERAD pathway) PMID:24810856
- TTC3: involved in, IDA PMID:20059950; IBA
- ARRB1: involved in, IMP PMID:23886940; IEA
- UBD: involved in, IDA PMID:17889673; IBA; IEA
- TMEM129 (transmembrane protein 129, E3 ubiquitin ligase): involved in, IDA (part of ERAD pathway) PMID:24807418
- RNF125: involved in, IDA PMID:17460044; IDA PMID:26471729; IBA
- RNF40: involved in, ISS
- UBE2G2 (ubiquitin conjugating enzyme E2 G2): involved in, TAS PMID:9693041; IBA
- SYVN1: involved in, IDA (part of ERAD pathway) PMID:14593114; IDA (has input GPR37; part of ERAD pathway) PMID:17059562; TAS (has input GPR37; part of ERAD pathway) PMID:23710284
- NUB1: involved in, IMP PMID:16707496
- UBXN1: involved in, NAS PMID:33712450
- RNF168: involved in, IDA PMID:22373579
- KCTD10: acts upstream of or within, IDA PMID:25401743
- SPSB4: involved in, IDA PMID:21199876; IMP PMID:26392558; IEA
- KLHL25: involved in, IDA PMID:22578813; IDA PMID:27664236; IDA (part of positive regulation of CD4-positive, CD25-positive, alpha-beta regulatory T cell differentiation; part of positive regulation of fatty acid oxidation) PMID:34491895; IBA; 1 more
- ASB2: involved in, IDA PMID:24044920; ISS
- ADRM1: involved in, EXP PMID:18497817; IBA
- AMFR: involved in, IMP PMID:16168377; IMP PMID:17043353; IBA
- UBR4 (ubiquitin protein ligase E3 component n-recognin 4): involved in, IDA PMID:23932781; IDA (part of response to oxidative stress) PMID:34893540
- CBL: involved in, IMP PMID:25178484; IEA
- UBA6 (ubiquitin like modifier activating enzyme 6): involved in, IMP PMID:17889673; IBA; IEA
- CDC23: involved in, TAS PMID:9790767
- NTAN1: involved in, IDA PMID:21375249; IBA
- KLHL22: involved in, IDA PMID:36394357
- RNF11 (ring finger protein 11): involved in, IDA PMID:14755250; IBA; IEA
- CUL3: acts upstream of or within, IDA PMID:25401743 | involved in, IDA PMID:27561354; IEA
- RNF128: involved in, NAS PMID:25635054
- FBXW8 (F-box and WD repeat domain containing 8): involved in, IDA PMID:18498745; IEA
- FBXW4: involved in, NAS PMID:10945468
- SMURF1: involved in, IDA PMID:10458166; IDA (has input TGFBR1) PMID:11278251; IDA (part of negative regulation of transforming growth factor beta receptor signaling pathway; has input TGFBR1; has input SMAD7; part of negative regulation of transforming growth factor beta receptor signaling pathway) PMID:12151385; IDA PMID:19937093; 2 more
- OS9: involved in, IMP PMID:19084021
- RNF8 (ring finger protein 8): involved in, IDA PMID:22266820; IDA PMID:22373579; IBA
- PSMD9: involved in, NAS PMID:9653651
- XBP1: involved in, ISS
- NEDD4: involved in, IDA PMID:11342538; IMP PMID:17218260; IMP PMID:17996703; IDA PMID:20086093; 3 more
- GET4: involved in, IDA PMID:20676083
- DERL2: involved in, NAS PMID:16449189
- VCP: involved in, NAS PMID:16449189; NAS PMID:16601695; NAS PMID:28819009; NAS PMID:33712450
- RNF167: involved in, IDA (part of lysosome localization) PMID:27808481; IDA (part of positive regulation of TORC1 signaling) PMID:33594058; IBA; IEA
- UBE2E1: involved in, TAS PMID:8576257
- BFAR (bifunctional apoptosis regulator): involved in, IDA (has input BFAR; has input TMBIM6) PMID:21068390
- KLF1: involved in, IEP PMID:24139988
- RNF6: involved in, ISS; IBA
- MAGEF1 (MAGE family member F1): involved in, IDA PMID:29225034
- UBE2I: involved in, TAS PMID:8565643
- SIAH2: involved in, IMP PMID:26392558; TAS PMID:9334332; IEA; ISS
- FBXL14: involved in, IDA PMID:19955572
- RNF25: involved in, IDA (part of rescue of stalled cytosolic ribosome) PMID:27863242; IBA
- MYLIP: involved in, IBA; IEA
- RNF126 (ring finger protein 126): involved in, IMP PMID:23026136; IDA PMID:24981174
- FBXL7: involved in, NAS PMID:10531035
- FBXO11: involved in, NAS PMID:10531037
- MDM2: acts upstream of or within, IMP PMID:24506068 | involved in, IDA PMID:11278372; IDA PMID:15314173; IDA PMID:16173922; IMP PMID:16479015; 5 more
- UBE2A: involved in, NAS PMID:1559696
- TRIM32: involved in, IMP PMID:19349376
- FBXO45: involved in, IDA PMID:19581926; IEA
- EDEM1: involved in, IMP (part of ERAD pathway) PMID:25092655
- UBE2G1: involved in, TAS PMID:8893823
- FBXO8: involved in, NAS PMID:10945468
- RNF185: involved in, IMP (has input CFTR; part of ERAD pathway) PMID:24019521; IEA; IBA
- RLIM (ring finger protein, LIM domain interacting): involved in, ISS; IBA; IEA
- KLHL3: involved in, IDA PMID:23453970; IDA PMID:23576762; IMP (has input WNK4) PMID:35093948; IEA
- UBE2L3: involved in, TAS PMID:8563171; TAS PMID:8672131; IBA
- ATE1: involved in, IDA (part of response to oxidative stress) PMID:34893540; IEA
- UBE2B: involved in, IDA PMID:10373550; NAS PMID:1559696
- ATXN3: involved in, ISS
- KCTD21: involved in, IDA PMID:21472142; IBA
- DERL3: involved in, NAS PMID:16449189
- PRKN: involved in, TAS PMID:10888878; NAS PMID:12628165; IDA (has input SYT11) PMID:12925569; IDA PMID:17097639; 1 more
- TRPC4AP: involved in, IDA PMID:20551172; IEA; IBA
- RCHY1: involved in, IDA PMID:19483087; IDA PMID:33909987; IBA
- PINK1: involved in, TAS PMID:24522549
- PSMC2: involved in, IDA PMID:9295362
- RNF5: involved in, IGI with RNF185 (has input CFTR; part of ERAD pathway) PMID:24019521; IEA; IBA
- FBXO22 (F-box protein 22): involved in, TAS PMID:10531035
- RHOBTB2: involved in, IMP PMID:27941885
- DDB1: involved in, IDA PMID:11673459; IMP PMID:26431207; IEA
- RNF217: involved in, ISS; IBA
- TOPORS: involved in, IMP PMID:19473992
- DTX3L: involved in, IMP PMID:26479788
- RNF34: involved in, IMP PMID:22064484; IEA
- KEAP1: involved in, IDA PMID:15572695; IDA PMID:15601839; IEA
- BTRC: involved in, IDA PMID:15448698; IMP PMID:16885022; TAS PMID:9990853
- RNF43: involved in, IDA PMID:22895187; IBA
- KLHL8: involved in, IDA PMID:19158078
- ARRDC1 (arrestin domain containing 1): involved in, IMP PMID:23886940
- NEDD4L: involved in, IDA PMID:17502380; IDA (has input KCNH2) PMID:21463633; IEA; IBA
- CUL7 (cullin 7): involved in, IDA (part of negative regulation of insulin receptor signaling pathway) PMID:18498745; IEA; IBA
- NPLOC4: involved in, IMP PMID:26471729; NAS PMID:28819009; NAS PMID:33712450; IEA
- ELOC (elongin C): involved in, IEA; IBA
- TAF1: involved in, IDA (has input AR; part of cellular response to steroid hormone stimulus; part of protein polyubiquitination) PMID:20181722
- FBXW11: involved in, IDA PMID:16885022
- UBE2J2: involved in, IMP (part of ERAD pathway) PMID:24807418
- HACE1: involved in, IDA PMID:22036506; IBA
- TRIM31: involved in, IDA PMID:27929086
- KCTD6 (potassium channel tetramerization domain containing 6): involved in, IDA PMID:21472142; IBA
- RNF144B: involved in, IDA PMID:12853982; IBA
- FBXO4: involved in, IDA PMID:16275645
- WDR81: involved in, IMP PMID:28404643
- UBE4B: involved in, TAS PMID:11802788; IDA PMID:21317885; IDA PMID:36440598; IEA; 1 more
- UBE2H: involved in, TAS PMID:8132613; IBA; IEA
- FAF1: involved in, NAS PMID:28819009
- USP33: involved in, TAS PMID:11739384
- RNF213: involved in, IMP PMID:26766444; IBA
- UBE3A: involved in, TAS PMID:8221889; IEA
- PPP1R11: involved in, IMP PMID:27805901
- KIF12: involved in, IMP (part of negative regulation of fatty acid biosynthetic process) PMID:39920308
- DTL: involved in, TAS PMID:17085480; IDA PMID:18794347; IMP PMID:26431207
- UHRF1 (ubiquitin like with PHD and ring finger domains 1): involved in, IDA PMID:22411829; IDA PMID:22945642
- NSFL1C (NSFL1 cofactor): involved in, NAS PMID:16601695
- SIAH1: acts upstream of or within, IDA PMID:23001567 | involved in, IEA; ISS
- CHFR: involved in, IDA PMID:19182791; IBA
- NHLRC1: acts upstream of or within, IDA PMID:15930137
- MIB1: involved in, IDA PMID:23615451
- SMURF2: involved in, IDA PMID:14755250; IDA PMID:38016474; IEA; ISS (part of positive regulation of smoothened signaling pathway; part of lysosomal protein catabolic process)
- SQSTM1: involved in, TAS PMID:8702753
- ITCH: acts upstream of or within, IDA PMID:15678106 | involved in, IMP (has input LAPTM5; occurs in lysosome) PMID:22009753; IMP PMID:25518932; NAS PMID:9462742; IEA
- UBL4A: involved in, IDA PMID:20676083
- AREL1: involved in, IDA PMID:23479728; IBA; IEA
- DERL1: involved in, NAS PMID:16601695
- UBE3C: involved in, IDA PMID:33637724; IBA
- MKRN2: involved in, ISS; IEA
- STUB1: involved in, IGI with HSP90AA1 (has input AKT1) PMID:18292230; IMP PMID:19713937; IMP (part of ERAD pathway) PMID:23990462; IEA; 1 more
- UBE2D1: involved in, IDA PMID:16275645; TAS PMID:8090726; IBA
- CBLC: involved in, IDA PMID:14661060
- CUL9: involved in, IEA; IBA
- SPSB1: involved in, IDA PMID:21199876; IEA
- TRIP12: involved in, IDA PMID:18627766; IMP PMID:19028681; IDA PMID:20208519; IDA PMID:30982744; 1 more
- FBXO21: involved in, NAS PMID:10531035
- FBXL4 (F-box and leucine rich repeat protein 4): involved in, TAS PMID:10531035
- FBXO10: involved in, IMP PMID:23431138
- DCST1: involved in, IMP (has input STAT2) PMID:27782195
- COP1: involved in, IMP (part of negative regulation of fatty acid biosynthetic process) PMID:39920308
- SPSB2: involved in, IDA PMID:21199876; IEA
- PSMD14: involved in, TAS PMID:9374539
- UFD1: involved in, IMP PMID:26471729; NAS PMID:28819009; NAS PMID:33712450; TAS PMID:9063746; 1 more
- KLHL15: involved in, IDA PMID:27561354
- FBXO7: involved in, TAS PMID:10531035; IDA (has input TRAF2) PMID:25029497
- RFFL (ring finger and FYVE like domain containing E3 ubiquitin protein ligase): involved in, IDA PMID:15069192; IMP PMID:18450452; IMP PMID:22609986

Genes annotated directly: involved in, IBA (47):
- ANAPC11 (anaphase promoting complex subunit 11)
- ANKIB1 (ankyrin repeat and IBR domain containing 1)
- ARK2N (arkadia (RNF111) N-terminal like PKA signaling regulator 2N)
- CDC34 (cell division cycle 34, ubiquitin conjugating enzyme)
- COPS3 (COP9 signalosome subunit 3)
- ENC1 (ectodermal-neural cortex 1)
- HECW1 (HECT, C2 and WW domain containing E3 ubiquitin protein ligase 1)
- HECW2 (HECT, C2 and WW domain containing E3 ubiquitin protein ligase 2)
- HERC3 (HECT and RLD domain containing E3 ubiquitin protein ligase 3)
- HERC4 (HECT and RLD domain containing E3 ubiquitin protein ligase 4)
- HERC5 (HECT and RLD domain containing E3 ubiquitin protein ligase 5)
- HERC6 (HECT and RLD domain containing E3 ubiquitin protein ligase family member 6)
- HERPUD1 (homocysteine inducible ER protein with ubiquitin like domain 1)
- HUWE1 (HECT, UBA and WWE domain containing E3 ubiquitin protein ligase 1)
- LNX1 (ligand of numb-protein X 1)
- NDFIP1 (Nedd4 family interacting protein 1)
- NDFIP2 (Nedd4 family interacting protein 2)
- PSMD13 (proteasome 26S subunit, non-ATPase 13)
- PSMD3 (proteasome 26S subunit, non-ATPase 3)
- RC3H1 (ring finger and CCCH-type domains 1)
- RC3H2 (ring finger and CCCH-type domains 2)
- RNF111 (ring finger protein 111)
- RNF114 (ring finger protein 114)
- RNF144A (ring finger protein 144A)
- RNF151 (ring finger protein 151)
- RNF166 (ring finger protein 166)
- RNF19A (ring finger protein 19A, RBR E3 ubiquitin protein ligase)
- RNF19B (ring finger protein 19B)
- RNF26 (ring finger protein 26)
- RNF41 (ring finger protein 41)
- RNF7 (ring finger protein 7)
- RPGR (retinitis pigmentosa GTPase regulator)
- TOLLIP (toll interacting protein)
- UBA1 (ubiquitin like modifier activating enzyme 1)
- UBE2D3 (ubiquitin conjugating enzyme E2 D3)
- UBE2D4 (ubiquitin conjugating enzyme E2 D4)
- UBE2L5 (ubiquitin conjugating enzyme E2 L5)
- UBE2L6 (ubiquitin conjugating enzyme E2 L6)
- UBE2R2 (ubiquitin conjugating enzyme E2 R2)
- UBE2S (ubiquitin conjugating enzyme E2 S)
- UBE3B (ubiquitin protein ligase E3B)
- UBL7 (ubiquitin like 7)
- UBQLN1 (ubiquilin 1)
- UBQLN2 (ubiquilin 2)
- UBQLN3 (ubiquilin 3)
- UBQLN4 (ubiquilin 4)
- UBQLNL (ubiquilin like)

Genes annotated directly: involved in, IEA (29):
- CUL4A (cullin 4A)
- TRIM58 (tripartite motif containing 58)
- SKP2 (S-phase kinase associated protein 2)
- CUL4B (cullin 4B)
- FBXO6 (F-box protein 6)
- PSMA4 (proteasome 20S subunit alpha 4)
- UCHL3 (ubiquitin C-terminal hydrolase L3)
- PSMA7 (proteasome 20S subunit alpha 7)
- BAP1 (BRCA1 associated deubiquitinase 1)
- WWP2 (WW domain containing E3 ubiquitin protein ligase 2)
- CUL5 (cullin 5)
- USP38 (ubiquitin specific peptidase 38)
- WDR77 (WD repeat domain 77)
- PSMA2 (proteasome 20S subunit alpha 2)
- UCHL5 (ubiquitin C-terminal hydrolase L5)
- PSMA8 (proteasome 20S subunit alpha 8)
- PSMA5 (proteasome 20S subunit alpha 5)
- HECTD1 (HECT domain E3 ubiquitin protein ligase 1)
- SKP1 (S-phase kinase associated protein 1)
- PSMA1 (proteasome 20S subunit alpha 1)
- CACUL1 (CDK2 associated cullin domain 1)
- SIAH3 (siah E3 ubiquitin protein ligase family member 3)
- CUL1 (cullin 1)
- CUL2 (cullin 2)
- UCHL1 (ubiquitin C-terminal hydrolase L1)
- PSMA6 (proteasome 20S subunit alpha 6)
- SPSB3 (splA/ryanodine receptor domain and SOCS box containing 3)
- WWP1 (WW domain containing E3 ubiquitin protein ligase 1)
- PSMA3 (proteasome 20S subunit alpha 3)

Shown not to apply (2):
- ARRDC1 : involved in, IMP PMID:27462458
- WDR91 (WD repeat domain 91): involved in, IMP PMID:28404643

Complexes and other annotated entities (7):
- BAT3 complex: involved in, IDA PMID:20676083
- VCP-DERL1 AAA ATPase complex: involved in, NAS PMID:16601695
- VCP-DERL2 AAA ATPase complex: involved in, NAS PMID:16449189
- VCP-DERL3 AAA ATPase complex: involved in, NAS PMID:16449189
- VCP-NPL4-UFD1-FAF1 AAA ATPase complex: involved in, NAS PMID:28819009
- VCP-NPL4-UFD1-UBXN1 AAA ATPase complex: involved in, NAS PMID:33712450
- VCP-NSFL1C AAA ATPase complex: involved in, NAS PMID:16601695

Identifier: GO:0006511
Synonyms: ubiquitin-dependent protein breakdown; ubiquitin-dependent protein catabolism; ubiquitin-dependent protein degradation; ubiquitin-dependent proteolysis
Parent terms: is a modification-dependent protein catabolic process
Child terms with annotated genes: protein arginylation (2); proteasome-mediated ubiquitin-dependent protein catabolic process (440); ubiquitin-dependent protein catabolic process via the multivesicular body sorting pathway (36); protein deubiquitination involved in ubiquitin-dependent protein catabolic process (8)
